Relations of Homo sapiens TSN in curated interaction databases, through Pathway Commons

TSN interacts with ABCE1 (BioGRID) [PMID 25659154]; ACE2 (BioGRID) [PMID 36057605]; AGO2 (IntAct/DIP) [PMID 21552258]; AIMP2 (BioGRID) [PMID 35546148]; APEX1 (BioGRID) [PMID 28986522]; ATG5 (IntAct) [PMID 17353931]; ATP6V1C1 (BioGRID) [PMID 22863883]; AURKA (BioGRID) [PMID 32989298]; BCAR3 (IntAct) [PMID 17353931]; CAPZA1 (BioGRID) [PMID 35831314]; CAPZB (BioGRID) [PMID 35831314]; CCNF (BioGRID) [PMID 36114006]; CENPE (BioGRID) [PMID 26344197]; CEP63 (IntAct) [PMID 35709258]; CFTR (IntAct) [PMID 36012204]; CSDE1 (BioGRID) [PMID 35831314]; CTNNA1 (BioGRID) [PMID 35831314]; CTPS1 (BioGRID) [PMID 26344197]; CTPS2 (BioGRID) [PMID 35831314]; DVL3 (IntAct/BioGRID) [PMID 32296183]; DYNC1H1 (BioGRID) [PMID 35831314]; DYNC1LI1 (BioGRID) [PMID 35831314]; EFTUD2 (BioGRID) [PMID 28515276]; EIF1B (IntAct) [PMID 17353931]; EIF4A3 (BioGRID) [PMID 23084401].
TSN interacts with EIF4B (BioGRID) [PMID 35831314]; ELAC2 (BioGRID) [PMID 22863883]; ELOB (BioGRID) [PMID 35831314]; ENG (IntAct/BioGRID) [PMID 31540324]; EPB41 (IntAct) [PMID 17353931]; ETF1 (BioGRID) [PMID 22863883]; FXR1 (IntAct/BioGRID) [PMID 21653829]; GFRA1 (BioGRID) [PMID 35831314]; GIT2 (IntAct/BioGRID) [PMID 21988832]; GORASP2 (IntAct/BioGRID) [PMID 32296183]; GTF2I (BioGRID) [PMID 35831314]; HEATR6 (BioGRID) [PMID 35831314]; HLA-B (IntAct) [PMID 17353931]; HNF4A (BIND) [PMID 14988562]; HNRNPF (BioGRID) [PMID 35831314]; IKBKE (IntAct) [PMID 17353931]; IMPDH2 (BioGRID) [PMID 35831314]; KIF5B (BioGRID) [PMID 35831314]; KLC1 (BioGRID) [PMID 35831314]; LACTB (BioGRID) [PMID 33961781]; LARP1 (BioGRID) [PMID 35831314]; LNX1 (IntAct/BioGRID) [PMID 32296183]; LRRK2 (IntAct/BioGRID) [PMID 31046837]; MAGOH (BioGRID) [PMID 23084401]; MAPT (IntAct) [PMID 35063084].
TSN interacts with MCC (IntAct) [PMID 17353931]; MCMBP (BioGRID) [PMID 35831314]; MORF4L2 (IntAct/BioGRID) [PMID 32296183]; MOSPD3 (BioGRID) [PMID 33961781]; MRE11 (BioGRID) [PMID 35831314]; MSX2 (BioGRID) [PMID 35356984]; MYC (BIND/IntAct/BioGRID) [PMID 12808131, 21150319]; NF2 (BioGRID) [PMID 26549023]; NIBAN2 (BioGRID) [PMID 22863883]; NRDC (BioGRID) [PMID 22863883]; NSF (BioGRID) [PMID 33961781]; NSUN2 (BioGRID) [PMID 22863883]; NTAQ1 (IntAct/BioGRID) [PMID 32296183]; OTUB1 (BioGRID) [PMID 35831314]; P3H1 (BioGRID) [PMID 22863883]; PDLIM5 (BioGRID) [PMID 35831314]; PFDN1 (BioGRID) [PMID 22863883]; PICK1 (IntAct/BioGRID) [PMID 32296183]; PLEKHA4 (BioGRID) [PMID 31091453]; PPP1CB (BioGRID) [PMID 35831314]; PPP1R15A (BioGRID/HPRD) [PMID 10434033]; PPP3CA (BioGRID) [PMID 22863883]; PRKAB1 (IntAct) [PMID 17353931]; PRKN (BioGRID) [PMID 35256949]; PRNP (IntAct/BioGRID) [PMID 29791485].
TSN interacts with PSAP (BioGRID) [PMID 35831314]; PSMA6 (BioGRID) [PMID 35831314]; PSMD3 (BioGRID) [PMID 35831314]; PTPN1 (BioGRID) [PMID 35831314]; RAD50 (BioGRID) [PMID 35831314]; RECQL4 (BioGRID) [PMID 29229926]; RNF4 (BioGRID) [PMID 29180619]; RPS20 (BioGRID) [PMID 35831314]; SDCBP (IntAct/BioGRID) [PMID 32296183]; SETSIP (BioGRID) [PMID 22863883]; SHMT1 (BioGRID) [PMID 22863883]; SIN3A (IntAct/BioGRID) [PMID 21653829]; SMS (BioGRID) [PMID 35831314]; SNX2 (BioGRID) [PMID 26344197]; SNX6 (BioGRID) [PMID 22863883]; SRSF3 (BioGRID) [PMID 35831314]; ST13 (BioGRID) [PMID 35831314]; STRAP (IntAct/BioGRID) [PMID 28514442, 33961781]; TAF1 (BIND) [PMID 12808131]; TAF6 (BioGRID) [PMID 35831314]; TBCD (BioGRID) [PMID 22863883]; TGOLN2 (BioGRID) [PMID 35696571]; TRAF6 (IntAct) [PMID 17353931]; TRIM14 (BioGRID) [PMID 29053956]; TRIM28 (BioGRID) [PMID 35831314].
TSN interacts with TRIM67 (BioGRID) [PMID 36215168]; TSNAX (BIND/IntAct/DIP/BioGRID/HPRD) [PMID 9013868, 11278549, 11801738, 15919079, 21552258, 22863883 and 8 more]; TTC4 (BioGRID) [PMID 22939629]; UBA6 (BioGRID) [PMID 22939629]; UBE2I (BioGRID) [PMID 32296183]; UBE2K (IntAct/BioGRID) [PMID 32296183]; UCHL3 (BioGRID) [PMID 22939629]; VPS29 (BioGRID) [PMID 22939629]; WDR12 (BioGRID) [PMID 22863883]; ZBTB18 (BioGRID) [PMID 9756912]; ZRANB1 (BioGRID) [PMID 35944360].
TSN is affected by magnesium(2+) (IntAct) [PMID 14681455].
TSN is in a complex with TSNAX (IntAct) [PMID 14681455].